# Familial cold urticaria

Organism: Homo sapiens
Source: DisGeNET, curated associations
Class: Disease or Syndrome

Associated genes (4):
- NLRP3 (NLR family pyrin domain containing 3): score 0.80; CTD, ORPHANET; 4 papers
- NLRC4 (NLR family CARD domain containing 4): score 0.72; CTD, ORPHANET; 1 papers
- MME (membrane metalloendopeptidase): score 0.30; CTD; 1 papers
- PLCG2 (phospholipase C gamma 2): score 0.30; CTD; 0 papers

UMLS: C0343068
